nematode embryo
Pristionchus pacificus, WormBase development annotations

The whole period of embryogenesis, from the formation of an egg till its hatch.

Identifier: WBls:0000102
Synonyms: embryo nematode; nematode egg stage
Parent terms: is a Nematode life stage

Genes expressed at this stage (1):
- Ppa-obi-1: WBPaper00045871
